GO0042578 phosphoric ester hydrolase activity
Mus musculus, miEAA, miRWalk GO mature

microRNAs (9):
mmu-let-7b-5p, mmu-miR-149-5p, mmu-miR-15a-5p, mmu-miR-223-3p, mmu-miR-26a-5p, mmu-miR-297a-5p, mmu-miR-340-5p, mmu-miR-758-3p, mmu-miR-9-5p
